microRNA set: Conserved in at least 5 species
Species: Rattus norvegicus
Database: miEAA, miRBase Conserved miRNAs 5 organisms mature

microRNAs (290):
rno-let-7a-1-3p, rno-let-7a-2-3p, rno-let-7a-5p, rno-let-7b-3p, rno-let-7b-5p, rno-let-7c-1-3p, rno-let-7c-2-3p, rno-let-7c-5p, rno-let-7d-3p, rno-let-7d-5p, rno-let-7e-3p, rno-let-7e-5p, rno-let-7f-1-3p, rno-let-7f-2-3p, rno-let-7f-5p, rno-let-7g-3p, rno-let-7g-5p, rno-let-7i-3p, rno-let-7i-5p, rno-miR-100-5p, rno-miR-101a-3p, rno-miR-101a-5p, rno-miR-103-3p, rno-miR-106b-3p, rno-miR-106b-5p,
rno-miR-107-3p, rno-miR-10a-3p, rno-miR-10a-5p, rno-miR-122-5p, rno-miR-124-3p, rno-miR-124-5p, rno-miR-1247-3p, rno-miR-1247-5p, rno-miR-1249, rno-miR-125a-3p, rno-miR-125a-5p, rno-miR-125b-1-3p, rno-miR-125b-2-3p, rno-miR-125b-5p, rno-miR-126a-3p, rno-miR-126a-5p, rno-miR-127-3p, rno-miR-128-3p, rno-miR-129-2-3p, rno-miR-129-5p, rno-miR-1298, rno-miR-1306-5p, rno-miR-130a-3p, rno-miR-130a-5p, rno-miR-130b-3p,
rno-miR-130b-5p, rno-miR-132-3p, rno-miR-132-5p, rno-miR-133a-3p, rno-miR-133a-5p, rno-miR-133b-3p, rno-miR-134-5p, rno-miR-135a-3p, rno-miR-135a-5p, rno-miR-135b-3p, rno-miR-135b-5p, rno-miR-136-3p, rno-miR-136-5p, rno-miR-137-3p, rno-miR-138-5p, rno-miR-139-5p, rno-miR-140-3p, rno-miR-140-5p, rno-miR-141-3p, rno-miR-142-3p, rno-miR-142-5p, rno-miR-143-3p, rno-miR-143-5p, rno-miR-144-3p, rno-miR-144-5p,
rno-miR-145-5p, rno-miR-146a-5p, rno-miR-146b-5p, rno-miR-147, rno-miR-148b-3p, rno-miR-149-5p, rno-miR-150-5p, rno-miR-151-3p, rno-miR-151-5p, rno-miR-152-3p, rno-miR-152-5p, rno-miR-153-3p, rno-miR-153-5p, rno-miR-154-3p, rno-miR-154-5p, rno-miR-15b-3p, rno-miR-15b-5p, rno-miR-16-5p, rno-miR-17-5p, rno-miR-181a-1-3p, rno-miR-181a-5p, rno-miR-181b-1-3p, rno-miR-181b-5p, rno-miR-181c-3p, rno-miR-181c-5p,
rno-miR-181d-5p, rno-miR-183-5p, rno-miR-1839-5p, rno-miR-184, rno-miR-185-5p, rno-miR-186-5p, rno-miR-187-3p, rno-miR-188-5p, rno-miR-18a-5p, rno-miR-190a-5p, rno-miR-191a-5p, rno-miR-192-5p, rno-miR-193a-3p, rno-miR-194-5p, rno-miR-195-5p, rno-miR-196a-5p, rno-miR-196b-5p, rno-miR-199a-3p, rno-miR-199a-5p, rno-miR-19a-3p, rno-miR-19b-3p, rno-miR-1b, rno-miR-200a-3p, rno-miR-200b-3p, rno-miR-200b-5p,
rno-miR-203a-3p, rno-miR-204-5p, rno-miR-205, rno-miR-206-3p, rno-miR-208a-5p, rno-miR-20a-5p, rno-miR-20b-5p, rno-miR-21-3p, rno-miR-21-5p, rno-miR-210-3p, rno-miR-211-5p, rno-miR-212-3p, rno-miR-214-3p, rno-miR-216a-3p, rno-miR-216a-5p, rno-miR-216b-5p, rno-miR-217-3p, rno-miR-218a-2-3p, rno-miR-218a-5p, rno-miR-219a-2-3p, rno-miR-219a-5p, rno-miR-22-3p, rno-miR-22-5p, rno-miR-221-3p, rno-miR-222-3p,
rno-miR-223-3p, rno-miR-223-5p, rno-miR-23a-3p, rno-miR-23a-5p, rno-miR-23b-3p, rno-miR-23b-5p, rno-miR-24-3p, rno-miR-25-3p, rno-miR-26a-5p, rno-miR-26b-3p, rno-miR-26b-5p, rno-miR-27a-3p, rno-miR-27a-5p, rno-miR-27b-3p, rno-miR-28-3p, rno-miR-28-5p, rno-miR-296-3p, rno-miR-296-5p, rno-miR-299a-5p, rno-miR-29a-3p, rno-miR-29a-5p, rno-miR-29b-3p, rno-miR-29c-3p, rno-miR-301a-3p, rno-miR-30a-3p,
rno-miR-30a-5p, rno-miR-30b-5p, rno-miR-30c-1-3p, rno-miR-30c-2-3p, rno-miR-30c-5p, rno-miR-30d-3p, rno-miR-30d-5p, rno-miR-30e-3p, rno-miR-30e-5p, rno-miR-3120, rno-miR-31a-3p, rno-miR-31a-5p, rno-miR-32-5p, rno-miR-320-3p, rno-miR-323-3p, rno-miR-323-5p, rno-miR-324-3p, rno-miR-324-5p, rno-miR-328a-3p, rno-miR-33-5p, rno-miR-330-5p, rno-miR-331-3p, rno-miR-335, rno-miR-338-3p, rno-miR-338-5p,
rno-miR-339-5p, rno-miR-340-3p, rno-miR-340-5p, rno-miR-342-3p, rno-miR-34a-3p, rno-miR-34a-5p, rno-miR-34b-3p, rno-miR-34b-5p, rno-miR-34c-5p, rno-miR-361-5p, rno-miR-363-3p, rno-miR-363-5p, rno-miR-365-3p, rno-miR-369-3p, rno-miR-369-5p, rno-miR-370-3p, rno-miR-374-5p, rno-miR-375-3p, rno-miR-375-5p, rno-miR-377-5p, rno-miR-378a-3p, rno-miR-378a-5p, rno-miR-379-5p, rno-miR-380-5p, rno-miR-382-3p,
rno-miR-382-5p, rno-miR-383-3p, rno-miR-384-3p, rno-miR-409a-5p, rno-miR-410-3p, rno-miR-410-5p, rno-miR-411-5p, rno-miR-423-3p, rno-miR-425-5p, rno-miR-429, rno-miR-431, rno-miR-433-3p, rno-miR-433-5p, rno-miR-449a-5p, rno-miR-451-5p, rno-miR-455-5p, rno-miR-484, rno-miR-485-5p, rno-miR-486, rno-miR-487b-3p, rno-miR-490-3p, rno-miR-490-5p, rno-miR-493-5p, rno-miR-494-3p, rno-miR-495,
rno-miR-497-5p, rno-miR-499-3p, rno-miR-499-5p, rno-miR-503-5p, rno-miR-505-5p, rno-miR-532-3p, rno-miR-532-5p, rno-miR-539-5p, rno-miR-542-3p, rno-miR-568, rno-miR-615, rno-miR-652-3p, rno-miR-671, rno-miR-672-5p, rno-miR-708-5p, rno-miR-758-3p, rno-miR-759, rno-miR-760-3p, rno-miR-761, rno-miR-7a-5p, rno-miR-7b, rno-miR-872-5p, rno-miR-873-5p, rno-miR-874-3p, rno-miR-875,
rno-miR-877, rno-miR-92a-3p, rno-miR-92b-3p, rno-miR-92b-5p, rno-miR-93-3p, rno-miR-93-5p, rno-miR-935, rno-miR-96-3p, rno-miR-96-5p, rno-miR-98-5p, rno-miR-99a-5p, rno-miR-99b-3p, rno-miR-99b-5p, rno-miR-9a-3p, rno-miR-9a-5p
